Relations of Homo sapiens MSL1 in curated interaction databases, through Pathway Commons

MSL1 interacts with AHCYL2 (IntAct/BioGRID) [PMID 26186194, 28514442, 33961781]; CBX3 (IntAct/BioGRID) [PMID 27705803]; CDK9 (BioGRID) [PMID 24837678]; CEP135 (IntAct) [PMID 35709258]; CIAO2B (BioGRID) [PMID 23891004]; CNTROB (IntAct/BioGRID) [PMID 26496610]; CRKL (IntAct/BioGRID) [PMID 18654987]; ESR1 (IntAct/BioGRID) [PMID 31527615]; ESR2 (BioGRID) [PMID 29509190]; FCHSD2 (IntAct/BioGRID) [PMID 18654987]; FRA10AC1 (BioGRID) [PMID 33961781]; GMNN (IntAct/BioGRID) [PMID 28514442, 33961781]; H2AZ1 (BioGRID) [PMID 35271311]; H2BC10 (IntAct/BioGRID) [PMID 25281560, 34079125]; H2BC21 (BioGRID) [PMID 24837678, 35271311]; H2BC4 (IntAct/BioGRID) [PMID 25281560, 34079125]; H2BC6 (IntAct/BioGRID) [PMID 25281560, 34079125]; H2BC7 (IntAct/BioGRID) [PMID 25281560, 34079125]; H2BC8 (IntAct/BioGRID) [PMID 25281560, 34079125]; H3-3A (BioGRID) [PMID 36089195]; H3-3B (BioGRID) [PMID 36089195]; H3C1 (IntAct/BioGRID) [PMID 25281560, 36089195]; H3C10 (IntAct/BioGRID) [PMID 25281560, 36089195]; H3C11 (IntAct/BioGRID) [PMID 25281560, 36089195]; H3C12 (IntAct/BioGRID) [PMID 25281560, 36089195].
MSL1 interacts with H3C2 (IntAct/BioGRID) [PMID 25281560, 36089195]; H3C3 (IntAct/BioGRID) [PMID 25281560, 36089195]; H3C4 (IntAct/BioGRID) [PMID 25281560, 36089195]; H3C6 (IntAct/BioGRID) [PMID 25281560, 36089195]; H3C7 (IntAct/BioGRID) [PMID 25281560, 36089195]; H3C8 (IntAct/BioGRID) [PMID 25281560, 36089195]; H4C1 (BioGRID) [PMID 30804502]; H4C11 (BioGRID) [PMID 30804502]; H4C12 (BioGRID) [PMID 30804502]; H4C13 (BioGRID) [PMID 30804502]; H4C14 (BioGRID) [PMID 30804502]; H4C15 (BioGRID) [PMID 30804502]; H4C16 (BioGRID) [PMID 30804502]; H4C2 (BioGRID) [PMID 30804502]; H4C3 (BioGRID) [PMID 30804502]; H4C4 (BioGRID) [PMID 30804502]; H4C5 (BioGRID) [PMID 30804502]; H4C6 (BioGRID) [PMID 30804502]; H4C8 (BioGRID) [PMID 30804502]; H4C9 (BioGRID) [PMID 30804502]; HBB (BioGRID) [PMID 33961781]; HMGA1 (BioGRID) [PMID 35271311]; HORMAD1 (BioGRID) [PMID 19650074]; HSPB1 (IntAct/BioGRID) [PMID 25277244]; IBTK (IntAct/BioGRID) [PMID 26496610].
MSL1 interacts with KAT8 (IntAct/BioGRID/HPRD) [PMID 16227571, 20479123, 21217699, 24981860, 26186194, 28514442 and 2 more]; KPNB1 (BioGRID) [PMID 19650074]; MDC1 (IntAct/BioGRID) [PMID 29656893]; MMS19 (BioGRID) [PMID 22678362]; MORF4L1 (BioGRID) [PMID 19650074]; MOV10 (BioGRID) [PMID 22658674]; MRGBP (BioGRID) [PMID 19650074]; MSL2 (IntAct/BioGRID/HPRD) [PMID 16227571, 23084835, 24981860, 28514442, 33961781]; MSL3 (IntAct/BioGRID/HPRD) [PMID 16227571, 20479123, 21217699, 24981860, 26186194, 28514442 and 2 more]; MSL3B (IntAct/BioGRID) [PMID 26186194, 28514442, 33961781]; NRAS (BioGRID) [PMID 30639242]; NUCKS1 (BioGRID) [PMID 35271311]; NUP43 (BioGRID) [PMID 37689310]; NUPR1 (IntAct/DIP/BioGRID) [PMID 16478804, 19650074, 24205110]; NXF1 (BioGRID) [PMID 22658674]; PAF1 (BioGRID) [PMID 24837678]; PARP1 (BioGRID) [PMID 35271311]; PBK (IntAct/BioGRID) [PMID 26186194, 28514442, 33961781, 35271311]; PNMA2 (BioGRID) [PMID 33961781]; PPM1G (BioGRID) [PMID 19650074]; RAF1 (BioGRID) [PMID 36244648]; RAN (BioGRID) [PMID 19650074]; RNF113A (BioGRID) [PMID 35819319]; RNF20 (BioGRID) [PMID 24837678]; RNF40 (BioGRID) [PMID 24837678].
MSL1 interacts with SLC33A1 (IntAct/BioGRID) [PMID 26496610]; SMARCC1 (BioGRID) [PMID 19650074]; SNW1 (BioGRID) [PMID 19650074]; SOX2 (IntAct/BioGRID) [PMID 23667531]; TNIP2 (BioGRID) [PMID 27609421]; TOMM70 (IntAct/BioGRID) [PMID 30021884]; TP53BP1 (IntAct/BioGRID) [PMID 19650074, 29656893]; UBE2D3 (BioGRID) [PMID 24837678]; WDR5 (IntAct/BioGRID) [PMID 27705803, 33472061]; YY1 (IntAct/BioGRID) [PMID 35140242]; ZNF330 (BioGRID) [PMID 34079125]; ZRANB1 (BioGRID) [PMID 35944360].
MSL1 is in a complex with KAT8 (IntAct/CORUM) [PMID 14681455, 16227571, 20018852, 22547026]; MSL2 (IntAct/CORUM) [PMID 14681455, 16227571, 20018852, 22547026]; MSL3 (IntAct/CORUM) [PMID 14681455, 16227571, 20018852, 22547026].